Organism: Homo sapiens
Source: miEAA, NPInter mature

microRNAs (23):
hsa-miR-10a-3p, hsa-miR-10b-3p, hsa-miR-129-5p, hsa-miR-130a-3p, hsa-miR-130b-3p, hsa-miR-152-3p, hsa-miR-188-3p, hsa-miR-223-3p, hsa-miR-301a-3p, hsa-miR-301b-3p, hsa-miR-320b, hsa-miR-320c, hsa-miR-320d, hsa-miR-330-3p, hsa-miR-331-3p, hsa-miR-33a-3p, hsa-miR-33b-3p, hsa-miR-361-3p, hsa-miR-3666, hsa-miR-4295, hsa-miR-4429, hsa-miR-454-3p, hsa-miR-6866-3p

microRNA set: ZNF268
